hypochromic microcytic anemia
Homo sapiens, Alliance of Genome Resources disease annotations

A microcytic anemia characterized by paler than normal blood cells.

Identifier: DOID:0050642
Parent terms: is a microcytic anemia; is a hypochromic anemia
Child terms with annotated genes: sideroblastic anemia 1 (1); iron deficiency anemia (24)
Evidence codes: IMP mutant phenotype

Associated genes (1):
- TNF (tumor necrosis factor): implicated, IMP PMID:18205195

Further genes annotated to more specific terms (24):
- ALAS2 (5'-aminolevulinate synthase 2)
- APP (amyloid beta precursor protein)
- ATP7A (ATPase copper transporting alpha)
- C1QA (complement C1q A chain)
- CRP (C-reactive protein)
- CST3 (cystatin C)
- FN1 (fibronectin 1)
- GPX1 (glutathione peroxidase 1)
- GSR (glutathione-disulfide reductase)
- HAMP (hepcidin antimicrobial peptide)
- HFE (homeostatic iron regulator)
- HP (haptoglobin)
- IL6 (interleukin 6)
- IREB2 (iron responsive element binding protein 2)
- ITGA2 (integrin subunit alpha 2)
- KAT5 (lysine acetyltransferase 5)
- MB (myoglobin)
- PON1 (paraoxonase 1)
- SLC11A1 (solute carrier family 11 member 1)
- SLC11A2 (solute carrier family 11 member 2)
- SLC40A1 (solute carrier family 40 member 1)
- SLC4A1 (solute carrier family 4 member 1 (Diego blood group))
- TF (transferrin)
- TFRC (transferrin receptor)
